receptor recycling
Xenopus laevis, Gene Ontology annotations

The process that results in the return of receptor molecules to an active state and an active cellular location after they have been stimulated by a ligand. An active state is when the receptor is ready to receive a signal.

Identifier: GO:0001881
Parent terms: is a receptor metabolic process
Child terms with annotated genes: protein import into peroxisome matrix, receptor recycling (2)
Aspect: biological process
Evidence codes: IEA electronic annotation

Genes annotated directly: acts upstream of or within, IEA (6):
- pheta2.L (PH domain containing endocytic trafficking adaptor 2 L homeolog)
- XB5957062.L (provisional ortholog of pleckstrin homology domain containing A3 L homeolog)
- pheta1.L (PH domain containing endocytic trafficking adaptor 1 L homeolog)
- pheta2.S (PH domain containing endocytic trafficking adaptor 2 S homeolog)
- rep15.S (RAB15 effector protein S homeolog)
- rep15.L (RAB15 effector protein L homeolog)

Further genes annotated to more specific terms (2):
pex5.S, pex2.L
